Organism: Mus musculus
Source: Enrichr library MGI Mammalian Phenotype Level 4 2024
Set type: genes associated with a phenotype
Resource: http://www.informatics.jax.org/

Genes (18):
- Csf1 (colony stimulating factor 1 (macrophage))
- Cux1 (cut-like homeobox 1)
- Lama2 (laminin, alpha 2)
- Atm (ataxia telangiectasia mutated)
- Trex1 (three prime repair exonuclease 1)
- Jak3 (Janus kinase 3)
- Tcf7 (transcription factor 7, T cell specific)
- Asl (argininosuccinate lyase)
- Il2rg (interleukin 2 receptor, gamma chain)
- Abcc10 (ATP-binding cassette, sub-family C member 10)
- Abl1 (Abl proto-oncogene 1, non-receptor tyrosine kinase)
- Abcc4 (ATP-binding cassette, sub-family C member 4)
- Rrm2b (ribonucleotide reductase M2 B (TP53 inducible))
- Arid5b (AT-rich interaction domain 5B)
- Sgpl1 (sphingosine phosphate lyase 1)
- Rps27l (ribosomal protein S27-like)
- Bmi1 (Bmi1 proto-oncogene, polycomb ring finger)
- Ikzf1 (IKAROS family zinc finger 1)

Set: Thymus Cortex Hypoplasia MP:0000711
